Disease: allergic asthma
Species: Saccharomyces cerevisiae S288C
Database: Alliance of Genome Resources disease annotations
Description: An extrinsic asthma that is characterized by symptoms that are triggered by an allergic reaction caused by inhaled allergens such as dust mite allergen, pet dander, pollen and mold. The disease has symptom coughing, has symptom wheezing, has symptom shortness of breath or has symptom rapid breathing, and has symptom chest tightness.
Identifier: DOID:9415
Synonyms: extrinsic asthma with acute exacerbation; extrinsic asthma with status asthmaticus
Parent terms: is a respiratory allergy; is a extrinsic asthma
Evidence codes: IEA electronic annotation

Associated genes (7):
- CTS2 (putative chitinase): marker via orthology, IEA based on CHIT1 (Hsa) | implicated via orthology, IEA based on CHIT1 (Hsa)
- ORM1 (sphingolipid homeostasis protein ORM1): implicated via orthology, IEA based on ORMDL3 (Hsa)
- ORM2 (sphingolipid homeostasis protein ORM2): implicated via orthology, IEA based on ORMDL3 (Hsa)
- PDE2 (3',5'-cyclic-nucleotide phosphodiesterase PDE2): marker via orthology, IEA based on Pde4d (Rno)
- PER1 (Per1p): implicated via orthology, IEA based on PGAP3 (Hsa)
- UTP21 (rRNA-processing protein UTP21): implicated via orthology, IEA based on WDR36 (Hsa)
- YVC1 (Yvc1p): implicated via orthology, IEA based on Trpv1 (Rno)
